Organism: Candida albicans SC5314
Source: Gene Ontology annotations
Aspect: molecular function
Evidence codes: IBA biological aspect of ancestor; IEA electronic annotation; ISS sequence or structural similarity

Genes annotated directly (1):
- CAALFM_C404980WA (uncharacterized protein): enables, ISS PMID:19055746; IEA; IBA

GO term: acetyl-CoA transmembrane transporter activity
Enables the transfer of acetyl-CoA from one side of a membrane to the other. Acetyl-CoA is a derivative of coenzyme A in which the sulfhydryl group is acetylated; it is a metabolite derived from several pathways (e.g. glycolysis, fatty acid oxidation, amino-acid catabolism) and is further metabolized by the tricarboxylic acid cycle. It is a key intermediate in lipid and terpenoid biosynthesis.
Identifier: GO:0008521
Parent terms: is a organophosphate ester transmembrane transporter activity; is a nucleobase-containing compound transmembrane transporter activity; is a sulfur compound transmembrane transporter activity
